Gene group: Atpases (ATPASE)
Species: Drosophila melanogaster
Database: FlyBase gene groups
Identifier: FBgg0001576
Parent terms: subgroup of Nucleoside triphosphate phosphatases (NTPASE)
Child terms with annotated genes: Atp-dependent fe-s cluster chaperones (FCC) (3); Atp-dependent dna damage sensors (DDS) (9); Actins (ACT) (6); Structural maintenance of chromosomes gene family (SMC) (6); Unclassified atpases (ATPASE-U) (28); N-ethylmaleimide-sensitive factors (NSF) (3); Snf2-like chromatin remodelers (SNF2) (16); Atp-binding cassette transporter-like - non-transporting (ABC-NT) (4); Atp-dependent protein folding chaperones (PFC) (31); Rfc complex atpases (RFC-ATPASE) (8); Dislocases (DISL) (3)

Atp-dependent fe-s cluster chaperones (FCC) (3):
Nubp2, Nubp1, Nubpl

Atp-dependent dna damage sensors (DDS) (9):
Mlh1, Msh6, Pms2, Rad51D, spel1, spn-A, spn-B, spn-D, Xrcc2

Actins (ACT) (6):
- Act42A (Actin 42A)
- Act57B (Actin 57B)
- Act5C (Actin 5C)
- Act79B (Actin 79B)
- Act87E (Actin 87E)
- Act88F (Actin 88F)

Structural maintenance of chromosomes gene family (SMC) (6):
- glu (gluon)
- SMC1 (Structural maintenance of chromosomes 1)
- SMC2 (Structural maintenance of chromosomes 2)
- SMC3 (Structural maintenance of chromosomes 3)
- SMC5 (Structural maintenance of chromosomes 5)
- SMC6 (Structural maintenance of chromosomes 6)

Unclassified atpases (ATPASE-U) (28):
CG8520 bor CG1598 c12.2 rad50 Pex6 Torsin CG13185 Orc4 Orc1 Pex1 TER94 Vps4 smid Ak6 Orc5 CG5776 pch2 Dcr-2 CG1354 CG14183 Ku80 Coq8 Cdc6 Ns1
CG12010 sick CG16789

N-ethylmaleimide-sensitive factors (NSF) (3):
comt Nsf2 CG31495

Snf2-like chromatin remodelers (SNF2) (16):
brm, CG10445, CG4049, CG7376, Chd1, Chd3, dom, Etl1, Hel89B, Ino80, Iswi, kis, lds, Mi-2, okr, XNP

Atp-binding cassette transporter-like - non-transporting (ABC-NT) (4):
CG1703, CG9281, CG9330, pix

Atp-dependent protein folding chaperones (PFC) (31):
CCT6, Hsc70-3, Hsc70-5, Hsc70-4, CCT1, CCT3, Hsp70Aa, Hsp60D, Hsp68, CCT2, CG7182, Hsp110, Hsp60C, Hsc70-2, CCT7, CCT4, Hsp60A, CCT5, Trap1, Hsp60B, Hsp70Bbb, Hsp70Ab, Hsp83, Gp93, Hsp70Ba,
Hsp70Bc, Grp170, Hsp70Bb, ClpX, Hsc70-1, CCT8

Rfc complex atpases (RFC-ATPASE) (8):
Rad17, RfC38, cutlet, RfC3, elg1, RfC4, CG8142, Gnf1

Dislocases (DISL) (3):
CG4701, CG6230, nmd
